Organism: Homo sapiens
Source: Human Phenotype Ontology gene annotations

Genes with this phenotype in their diseases (1):
- KMT2A (lysine methyltransferase 2A): Wiedemann-Steiner syndrome (OMIM:605130, 2/5)

Phenotype: Brow ptosis
Drooping of the upper eyebrow below the superior orbital rim.
Identifier: HP:0031623
Synonyms: Drooping brow
Parent terms: is a Abnormal eyebrow morphology
